Organism: Xenopus tropicalis
Source: Gene Ontology annotations
Aspect: cellular component
Evidence codes: IEA electronic annotation

Genes annotated directly (1):
- clrn1 (clarin 1): located in, IEA

Further genes annotated to more specific terms (25):
- adgrv1 (adhesion G protein-coupled receptor V1)
- atp8b1 (ATPase phospholipid transporting 8B1)
- cdc14a (cell division cycle 14A)
- cib2 (calcium and integrin binding family member 2)
- dcdc2 (doublecortin domain containing 2)
- eps8 (epidermal growth factor receptor pathway substrate 8)
- espn (espin)
- fchsd2 (FCH and double SH3 domains 2)
- fscn2 (fascin actin-bundling protein 2, retinal)
- grxcr2 (glutaredoxin, cysteine rich 2)
- mkks (MKKS centrosomal shuttling protein)
- morn4 (MORN repeat containing 4)
- myo1c (myosin IC)
- myo3a (myosin IIIA)
- myo3b (myosin 3b)
- pcdh15 (protocadherin-related 15)
- pdzd7 (PDZ domain containing 7)
- ripor2 (RHO family interacting cell polarization regulator 2)
- rsph9 (radial spoke head 9 homolog)
- strc (stereocilin)
- tspear (thrombospondin-type laminin G domain and EAR repeats)
- ush1c (USH1 protein network component harmonin)
- ush2a (usherin)
- vezt (vezatin, adherens junctions transmembrane protein)
- whrn (whirlin)

GO term: stereocilium bundle
A bundle of cross-linked stereocilia, arranged around a kinocilium on the apical surface of a sensory hair cell (e.g. a neuromast, auditory or vestibular hair cell). Stereocilium bundles act as mechanosensory organelles by responding to fluid motion or fluid pressure changes.
Identifier: GO:0032421
Synonyms: stereocilia bundle
Parent terms: is a cluster of actin-based cell projections
Child terms with annotated genes: stereocilia coupling link (4); stereocilium (20); kinocilium (5)
